GO term: melatonin biosynthetic process
Species: Rattus norvegicus
Database: Gene Ontology annotations
Description: The chemical reactions and pathways resulting in the formation of melatonin (N-acetyl-5-methoxytryptamine).
Identifier: GO:0030187
Synonyms: melatonin anabolism; melatonin biosynthesis; melatonin formation; melatonin synthesis
Parent terms: is a melatonin metabolic process; is a indole-containing compound biosynthetic process; is a hormone biosynthetic process
Aspect: biological process
Evidence codes: IBA biological aspect of ancestor; IDA direct assay; IEA electronic annotation; ISO sequence orthology; ISS sequence or structural similarity; TAS traceable author statement

Genes annotated directly (2):
- Aanat (aralkylamine N-acetyltransferase): involved in, TAS PMID:9054387; ISS; IEA; ISO
- Asmt (acetylserotonin O-methyltransferase): acts upstream of or within, ISO | involved in, IDA PMID:12198599; IDA PMID:8930356; IBA; IEA; 1 more
